Organism: Homo sapiens
Source: ChEA3 tissue library, innate immunity
Content: genes co-expressed with the factor in samples of this tissue

Co-expressed genes (300):
KIAA1671, FOXJ2, MOCOS, SREBF2, RAB5B, PACS1, AUH, CD1B, MMP25, HOMER2, NET1, CD1E, MINK1, ZC3H7B, SIX5, CABIN1, RAB30, MAP3K13, TIFAB, PDPK1, GLYR1, WIPF1, RRP1B, SF3A1, RFXAP,
PALLD, NUDT19P3, PRICKLE3, KDM2A, LY75, SPINT2, SPRED2, DPP9, TBC1D13, MAP3K14, YY1, SLC9A5, KIF2A, ARHGEF17, KDM2B, CISH, CCL22, CSF2RB, SPN, PITPNM1, HPS5, HRH4, CNOT10, TREML2, ZDHHC18,
SUFU, FSCN1, TAPT1, ADAM12, H6PD, WNT5B, CREBL2, CGN, SCN11A, RP3-339A18.3, LAMP3, ANO9, CTNNAL1, ITPRIPL1, PRAG1, SLX4, CD207, XPO6, CYP4Z1, NPR1, MAN1C1, ESPNL, ASAP1, DIAPH1, DUOX2,
ANXA3, CD1A, C3orf18, EPB41L2, ADAMTSL4, UBAP2L, STK4, TMEM45B, SEMA7A, TET3, DUOXA2, TRPV1, TRIM10, SPG11, CBL, CLDN1, GPR157, ACTN4, PHF8, BAZ2A, ALOX15, TMEM131, EHHADH, GCC2, ZER1,
RBMS2, KDM4C, BLTP2, SULF2, CAMK1D, YPEL5, MCM3AP, ZBTB38, GLIS2, NUB1, MID2, SLC30A4, PTPRO, SLC27A3, SEPHS1, RP11-757O6.6, NCOR2, HR, DENND1B, SNX18P26, AQP3, ZBED10P, PPP1R14A, BCL9L, REPIN1,
KB-1125A3.14, RAD50, FFAR4, PPP1R16B, ZRSR2P1, WDFY4, CDR2L, EP300, GLS, MYLIP, VCL, TACSTD2, STAT6, PRRG4, CXCR2P1, PRRT3, SUOX, MYO18B, SLC25A30, SON, B3GNT6, PRPF38AP2, RAB15, GDF9, DUOXA1,
GUCA2B, ZNF620, SSH3, PARP4, DUOX1, UCP3, PRSS3, AGFG2, FOXQ1, HACD2, NIPAL1, CDK2, ITIH6, C1orf115, ZBTB46, MOB3A, NFIL3, TRABD2A, ZNF776, MMP12, CCL17, GUCA1A, IL13RA1, CCDC88B, CTLA4,
DMWD, TAL1, BIRC3, MED14, FURIN, GRK3, ZNF621, RHBDD1, RAPGEF1, SRCAP, CLEC16A, ZFP69, LYPD3, DOCK10, ZNF592, ATXN7, SHPK, ADAM19, AC003006.7, FOXN3, LRRC61, EMBP1, CYP4F35P, QPRT, FKBP1B,
RAVER1, RP11-29H23.5, ESAM, KLF8, APOL4, RAP1GAP, KB-1125A3.13, MST1R, SIPA1L3, CTD-2054N24.1, AP000351.13, CLIC2, CTDSP2, PLEKHA5, GASK1A, PRR12, TYW1, LSR, ZNF251, KCNK6, MYO1C, OBSCN-AS1, LCP1, SUZ12, CCNG2,
PPM1L, CMTM6, GALNT18, RNF43, H3C6, CYTIP, VDR, PKN2, FAM50B, ATXN1, ANKRD52, TTYH2, MROH2B, LUZP1, TOGARAM1, RP11-677M14.6, PYGO2, CH17-60O17.7, RP11-50E11.2, STIM2, ARL6IP5, GOLGA8K, RPS3AP41, LONRF1, EEF2K,
PCGF7P, MYH9, NFX1, ENTREP1, GPT, CTD-2643K12.1, RP11-1060J15.3, OR11H12, HMGB1P7, EEF1DP6, RP11-142L1.3, FAM90A18, FAM90A19, FAM90A9, CCDC187, OR2AO1P, DDX42, FAM90A16, VASH1, RP5-850E9.3, HMGB1P16, NMD3P1, BMAL2, PDZD2, SRMP2,
RP11-236P24.1, CBX6, WDR82, STK24P1, RHOT1P1, FLOT2, ASXL2, RPL36AP13, RP11-151H2.3, NOXO1, SHLD2P2, RPS6P7, MARF1, POU5F1P3, RP11-1084A12.1, LORICRIN, MGRN1, RP11-480N24.4, CELF1, DIPK1A, ANKFN1, SLC25A25, SYMPK, NXPH3, MYORG

Transcription factor: IKZF4 (IKAROS family zinc finger 4)
